# pseudohypoparathyroidism type 1C

Organism: Xenopus laevis
Source: Alliance of Genome Resources disease annotations
Evidence codes: IEA electronic annotation

A pseudohypoparathyroidism that has material basis in a heterozygous mutation on the maternal allele of the GNAS gene on chromosome 20q13.

Associated genes (2):
- gnas.L (GNAS complex locus L homeolog): implicated via orthology, IEA based on GNAS (Hsa)
- gnas.S (GNAS complex locus S homeolog): implicated via orthology, IEA based on GNAS (Hsa)

Identifier: DOID:0051013
Synonyms: PHP1C; PHP IC; Pseudohypoparathyroidism Type IC
Parent terms: is a pseudohypoparathyroidism
